Gene set: fig4
Organism: Homo sapiens
Source: Harmonizome dataset GeneRIF Biological Term Annotations
Set type: biological term
Association: gene-biological term associations from literature-supported statements describing functions of genes
Measurement: association by literature curation
FIG4 phosphoinositide 5-phosphatase. The protein encoded by this gene belongs to the SAC domain-containing protein gene family. The SAC domain, approximately 400 amino acids in length and consisting of seven conserved motifs, has been shown to possess phosphoinositide phosphatase activity. The yeast homolog, Sac1p, is involved in the regulation of various phosphoinositides, and affects diverse cellular functions such as actin cytoskeleton organization, Golgi function, and maintenance of vacuole morphology. Membrane-bound phosphoinositides function as signaling molecules and play a key role in vesicle trafficking in eukaryotic cells. Mutations in this gene have been associated with Charcot-Marie-Tooth disease, type 4J. [provided by RefSeq, Jul 2008] (NCBI Entrez Gene Database, 9896)

Genes (2):
- FIG4 (FIG4 phosphoinositide 5-phosphatase)
- PIKFYVE (phosphoinositide kinase, FYVE-type zinc finger containing)
